# astrocyte differentiation

Organism: Macaca mulatta
Source: Gene Ontology annotations
Aspect: biological process
Evidence codes: IEA electronic annotation

The process in which a relatively unspecialized cell acquires the specialized features of an astrocyte. An astrocyte is the most abundant type of glial cell. Astrocytes provide support for neurons and regulate the environment in which they function.

Genes annotated directly: involved in, IEA (5):
CUL4B, EIF2B5, HES5, NR3C1, VPS54

Further genes annotated to more specific terms (11):
- AGER (advanced glycosylation end-product specific receptor)
- APP (amyloid beta precursor protein)
- C5AR1 (complement C5a receptor 1)
- DLL1 (delta like canonical Notch ligand 1)
- GRN (granulin precursor)
- IFNG (interferon gamma)
- IFNGR1 (interferon gamma receptor 1)
- PSEN1 (presenilin 1)
- S100A9 (S100 calcium binding protein A9)
- TNFRSF1A (TNF receptor superfamily member 1A)
- TREM2 (triggering receptor expressed on myeloid cells 2)

Identifier: GO:0048708
Parent terms: is a glial cell differentiation; part of central nervous system development
Child terms with annotated genes: astrocyte development (12)
